GO term: 7S RNA binding
Species: Caenorhabditis elegans
Database: Gene Ontology annotations
Description: Binding to a 7S RNA, the RNA component of the signal recognition particle (SRP).
Identifier: GO:0008312
Parent terms: is a RNA binding
Aspect: molecular function
Evidence codes: IBA biological aspect of ancestor; IEA electronic annotation

Genes annotated directly (6):
- F21D5.7 (Signal recognition particle 54 kDa protein): enables, IEA; IBA
- F25G6.8 (Signal recognition particle 14 kDa protein): enables, IEA
- F37F2.2 (putative signal recognition particle 19 kDa protein): enables, IEA; IBA
- srpa-68 (Signal recognition particle subunit SRP68): enables, IEA
- srpa-72 (Signal recognition particle subunit SRP72): enables, IEA; IBA
- ZK512.4 (Signal recognition particle 9 kDa protein): enables, IEA
